# TAT protein transport complex

Organism: Pseudomonas aeruginosa PAO1
Source: Gene Ontology annotations
Aspect: cellular component
Evidence codes: IBA biological aspect of ancestor; IEA electronic annotation; IMP mutant phenotype

A complex of three proteins integral to the cytoplasmic membrane of bacteria and membranes of organelles derived from bacteria (chloroplasts and mitochondria) involved in membrane transport of folded proteins.

Genes annotated directly (3):
- tatA (twin-arginine translocation protein TatA): part of, IMP PMID:16621825; IBA; IEA
- tatB (sec-independent translocase): part of, IMP PMID:16621825; IEA
- tatC (transporter TatC): part of, IMP PMID:16621825; IBA; IEA

Identifier: GO:0033281
Parent terms: is a plasma membrane protein complex
